# gys1

Organism: Homo sapiens
Source: Harmonizome dataset GeneRIF Biological Term Annotations
Set type: biological term
Association: gene-biological term associations from literature-supported statements describing functions of genes
Measurement: association by literature curation

glycogen synthase 1 (muscle). The protein encoded by this gene catalyzes the addition of glucose monomers to the growing glycogen molecule through the formation of alpha-1,4-glycoside linkages. Mutations in this gene are associated with muscle glycogen storage disease. Alternatively spliced transcript variants encoding different isoforms have been found for this gene.[provided by RefSeq, Sep 2009] (NCBI Entrez Gene Database, 2997)

Genes (3):
- GYS1 (glycogen synthase 1)
- UGP2 (UDP-glucose pyrophosphorylase 2)
- GBE1 (1,4-alpha-glucan branching enzyme 1)
